# hereditary sensory and autonomic neuropathy

Organism: Xenopus laevis
Source: Alliance of Genome Resources disease annotations
Evidence codes: IEA electronic annotation

A neuropathy characterized by axonal atrophy and degeneration, exclusively or predominantly affecting the sensory neurons, and variable autonomic dysfunction that has material basis in an inherited mutation. Loss of pain and temperature sensation is an early and predominant, but not universal, symptom.

Associated genes (10):
- dnmt1.S (DNA methyltransferase 1 S homeolog): implicated via orthology, IEA based on DNMT1 (Hsa)
- kif1a.S (kinesin family member 1A S homeolog): implicated via orthology, IEA based on KIF1A (Hsa)
- wnk1.L (WNK lysine deficient protein kinase 1 L homeolog): implicated via orthology, IEA based on WNK1 (Hsa)
- ntrk1.S (neurotrophic receptor tyrosine kinase 1 S homeolog): implicated via orthology, IEA based on NTRK1 (Hsa)
- wnk1.S (WNK lysine deficient protein kinase 1 S homeolog): implicated via orthology, IEA based on WNK1 (Hsa)
- kif1a.L (kinesin family member 1A L homeolog): implicated via orthology, IEA based on KIF1A (Hsa)
- ntrk1.L (neurotrophic receptor tyrosine kinase 1 L homeolog): implicated via orthology, IEA based on NTRK1 (Hsa)
- prdm12.L (PR domain containing 12 L homeolog): implicated via orthology, IEA based on PRDM12 (Hsa)
- prdm12.S (PR domain containing 12 S homeolog): implicated via orthology, IEA based on PRDM12 (Hsa)
- dnmt1.L (DNA methyltransferase 1 L homeolog): implicated via orthology, IEA based on DNMT1 (Hsa)

Further genes annotated to more specific terms (18):
retreg1.L cct5.S sptlc2.S dst.L zfhx2.S zfhx2.L atl1.S sptlc2.L rfc1.L elp1.S ngf.L dst.S retreg1.S atl3.L ngf.S tecpr2.L sptlc1.L atl1.L

Identifier: DOID:0050548
Synonyms: congenital sensory neuropathies; congenital sensory neuropathy; hereditary sensory and autonomic neuropathies; hereditary sensory neuropathies; hereditary sensory neuropathy; hereditary sensory radicular neuropathy
Parent terms: is a polyneuropathy; is a neuropathy; is a Nervous System Heredodegenerative Disorders; is a Nervous System Malformations
Child terms with annotated genes: autosomal recessive sensory neuropathy with spastic paraplegia (1); hereditary sensory and autonomic neuropathy type 5 (2); congenital insensitivity to pain with anhidrosis (2); cerebellar ataxia, neuropathy, and vestibular areflexia syndrome (1); hereditary sensory and autonomic neuropathy type 6 (2); hereditary sensory and autonomic neuropathy type 8 (2); hereditary sensory and autonomic neuropathy type 2 (6); hereditary sensory and autonomic neuropathy type 1 (8); Marsili syndrome (2); hereditary sensory and autonomic neuropathy type 9 (1); familial dysautonomia (1)
